# ZNF66 (zinc finger protein 66)

Organism: Homo sapiens
Source: ChEA3 tissue library, breast
Content: genes co-expressed with the factor in samples of this tissue

Co-expressed genes (300):
CELF5 RPS3AP46 EMX2 GCM1 CD3G ABC7-42418200C9.1 CDKL1 PPIL6 SERAC1 LMO3 SYCP3 RPS2P45 CACNA1A NIFKP4 HMGN1P14 GBP1P1 FAM76A SUZ12P1 ALG14 MYO3B AC008686.1 ADRB1 DCLRE1C KLLN LRRC37A
TRIM72 SCUBE1 PGBD4 GPLD1 SLC25A48 PCNX2 BMI1P1 SULT1A1 DAW1 GFAP CTD-2542C24.3 RP11-44N17.1 RPL32P31 ZNF333 BROX RP11-164C12.1 FOXP2 GPR35 RP11-172F4.2 MIR9-1HG EFR3B C19orf48P LLNLF-187D8.1 GRIA4 SRGAP2B
RIPPLY3 AC091493.1 TBR1 PPM1N PCDHB1 ZNF286B RP11-46H11.2 ZNF546 PCBP2P3 KLHDC1 SNX18P14 OLA1P2 GNPTAB CSF2RA ELAVL3 SAR1B OPRK1 CEBPZOS RSRC1 USF1 RPSAP7 ZNF578 CELF4 MTHFD2P1 NANOG
LMO7DN SUMO2P6 ZNF268 HTATSF1P1 RNASEH2B XXBAC-BCX105G6.12 MAP3K15 ZNF688 GPATCH2 IL5RA AC010287.1 CH17-125A10.1 FBXL17 KXD1 H2BC26 NOTO AC083899.1 SLC3A1 AFMID GPALPP1 RP11-113I24.1 ATP5MC1P5 FKBP9P1 RP11-507M3.1 TTC39C
PTGIR DNAJB5P1 CNR2 ZC2HC1C NBPF2P PPIAL4G TVP23C NIM1K ZNF99 TMEM68 C9orf153 ZNF70 KHDC1 LRRC2 GPR85 MRO RP11-43P5.1 SCLY ZSWIM1 RAB2B SYT14 NR1I3 HINT3 BCDIN3D TCF3P1
BAG4 SFI1 MON1B SLC26A4 GRM3 KCNMB1 DDX25 CNGB1 C8orf74 KRT8P14 CCNDBP1 BCORP1 DCUN1D3 KCTD19 MS4A10 SLC30A7 AC068044.1 ZNF683 FANCD2OS PIGX INTS6 RP11-51L5.7 ERCC4 RP11-15B24.5 TLR7
CNKSR2 PCBD2 CTD-2369P2.10 ABHD1 PDE11A OPA3 AC064850.4 PDGFA RAB12 ZNF483 UBTFL11 RP11-503N18.5 MYOG RP11-473P24.2 RPSAP46 FBXO48 IFT81 PARP4P2 METTL16 RP11-476C8.2 SENP2 DZANK1 TIMM50 FHIT RHD
CYCSP35 ZNF284 FBXW10 TFAP4 PAK3 CCNC SEC63P2 RP11-536C10.1 WNT3 DPP6 CBX3P4 C9orf78 PIAS2 CCR4 STAG2 RP11-302B13.1 ATP6AP1L LRRC36 ZNF506 FMR1 SLC4A1 NUFIP1P1 LINC02210 SIAE DNAJC8P1
CEP152 POU2F3 LPO KCNMB4 TOX4 MIA2 KIAA1210 LRRC4C RP11-153M7.3 RPS6P20 NOX4 RAD54L2 CFAP157 CA5A COLEC12 CSKMT IDO2 TIAL1 UBTFL9 HSPB9 SLC51A GDPGP1 TRHDE TRIM41 TMEM192
RP11-648O15.1 KCNJ15 GSTO2 RP11-373F14.2 TSPY12P RP11-109F19.1 RP11-108F14.1 DAPK2 EXOSC6 MTND3P3 MORN3 HNRNPA1P54 TARM1 B3GALT1 PRSS40A RP11-441G8.1 RP11-408E5.8 ACTG1P9 CTA-21C21.1 RP4-655C5.7 USP9YP12 AC010086.5 GABBR2 ZNF280B TRIM60P11Y
IGHVIII-67-3 SLC16A10 RP11-490P13.2 ZNF154 AC126407.1 CDY15P TRPV1 RP11-366N18.5 RP11-385M4.2 ABHD18 AC006335.6 TRBV22OR9-2 RP11-19P22.3 RP11-148O7.2 AC017019.1 GU182353.5 USP9YP18 PNRC2P1 TLCD2 RNFT2 USP9YP9 PRAM1 RP11-31A23.1 RBMY2YP TSPY18P
TSPY19P USP9YP8 OR8I4P RP11-160K17.1 ZBTB25 DLGAP5P1 ODAD1 AC087651.1 HPRT1P3 CTC-550B14.10 RP11-483E23.12 RP11-536P16.11 RPLP0P2 USP9YP30 ZNF736P4Y AC074141.3 LL22NC03-23C6.15 RP11-356K22.1 IGHVIII-5-1 RP11-147B8.3 AC010518.3 RP11-932O9.3 ABC12-47043100G14.2 AC005042.1 AC006499.9
